Set: RENZAPRIDE
Species: Homo sapiens
Database: Harmonizome dataset DGIdb Drug Targets 2026
Link: https://dgidb.org/results?searchType=drug&searchTerms=RENZAPRIDE
Set type: drug
Association: protein-drug associations by data aggregation and curation
Measurement: association by data aggregation

Genes (9):
- HTR3D (5-hydroxytryptamine receptor 3D)
- HTR3E (5-hydroxytryptamine receptor 3E)
- HTR4 (5-hydroxytryptamine receptor 4)
- HTR3C (5-hydroxytryptamine receptor 3C)
- HTR3B (5-hydroxytryptamine receptor 3B)
- HTR3A (5-hydroxytryptamine receptor 3A)
- HTR2B (5-hydroxytryptamine receptor 2B)
- HTR2C (5-hydroxytryptamine receptor 2C)
- HTR2A (5-hydroxytryptamine receptor 2A)
